Organism: Mus musculus
Source: Alliance of Genome Resources curated wild-type expression
Aspect: anatomical structure

Genes expressed here (11):
- 2310045N14Rik (RIKEN cDNA 2310045N14 gene): (TS23, RNA in situ) PMID:21267068
- Bin1 (bridging integrator 1): (TS23, RNA in situ) PMID:21267068
- Ccz1 (CCZ1 vacuolar protein trafficking and biogenesis associated): (TS23, RNA in situ) PMID:21267068
- Fam110d (family with sequence similarity 110, member D): (TS23, RNA in situ) PMID:21267068
- Gpc1 (glypican 1): (TS23, RNA in situ) PMID:21267068
- Htra1 (HtrA serine peptidase 1): (TS23, RNA in situ) PMID:21267068
- Itgb1bp2 (integrin beta 1 binding protein 2): (TS23, RNA in situ) PMID:21267068
- Krtap13-20 (keratin associated protein 13-20): (TS23, RNA in situ) PMID:21267068
- Rtl3 (retrotransposon Gag like 3): (TS23, RNA in situ) PMID:21267068
- Ryr1 (ryanodine receptor 1, skeletal muscle): (TS23, RNA in situ) PMID:21267068
- Tppp3 (tubulin polymerization-promoting protein family member 3): (TS23, RNA in situ) PMID:21267068

Structure: shoulder rest of mesenchyme
Identifier: EMAPA:18432
Parent terms: part of shoulder mesenchyme
